Phenotype: abnormal enamel organ morphology
Species: Mus musculus
Database: Mouse Genome Informatics, Mammalian Phenotype annotations of single-gene genotypes
Description: any structural anomaly of the circumscribed mass of ectodermal cells which bud off from the dental lamina; it becomes cup-shaped and develops on its internal face the ameloblast layer of cells that produces the enamel cap of a developing tooth
Identifier: MP:0010747
Synonyms: abnormal dental organ morphology
Parent terms: is a abnormal tooth development
Child terms with annotated genes: abnormal dental epithelium morphology (8); abnormal stratum intermedium morphology (2); abnormal enamel cord morphology (1)

Genes whose perturbation gives this phenotype (5):
- Antxr1 (anthrax toxin receptor 1): Antxr1<tm1.2Bstc>/Antxr1<tm1.2Bstc> PMID:19622764
- Enam (enamelin): Enam<tm1.1Jcch>/Enam<tm1.1Jcch> PMID:24603688
- Ltbp3 (latent transforming growth factor beta binding protein 3): Ltbp3<tm1Bdvc>/Ltbp3<tm1Bdvc> PMID:25669657
- Msx2 (msh homeobox 2): Msx2<tm1Rilm>/Msx2<tm1Rilm> PMID:10742104
- Sp6 (trans-acting transcription factor 6): Sp6<tm1.1Ibmm>/Sp6<tm1.1Ibmm> PMID:18297738

Further genes annotated to more specific terms (7):
Irx1, Runx2, Tnn, Edar, Chuk, Sostdc1, Bcl11b
